calmodulin-activated dual specificity 3',5'-cyclic-GMP, 3',5'-cyclic-AMP phosphodiesterase activity
Xenopus laevis, Gene Ontology annotations

Catalysis of the reactions: 3',5'-cyclic AMP + H2O = AMP + H+ and 3',5'-cyclic GMP + H2O = GMP + H+; this activity is activated by binding to calcium-bound calmodulin.

Identifier: GO:0004117
Parent terms: is a 3',5'-cyclic-AMP phosphodiesterase activity; is a 3',5'-cyclic-GMP phosphodiesterase activity
Aspect: molecular function
Evidence codes: IEA electronic annotation

Genes annotated directly (1):
- pde1a.L (phosphodiesterase 1A L homeolog): enables, IEA
